Organism: Danio rerio
Source: Gene Ontology annotations
Aspect: biological process
Evidence codes: IBA biological aspect of ancestor

Genes annotated directly (2):
- slc7a10b (solute carrier family 7 member 10b): involved in, IBA
- slc7a10a (solute carrier family 7 member 10a): involved in, IBA

GO term: D-serine transmembrane transport
The process in which of D-serine, the D-enantiomer of 2-amino-3-hydroxypropanoic acid is transported across a lipid bilayer, from one side of a membrane to the other, by means of some agent such as a transporter or pore.
Identifier: GO:0042942
Parent terms: is a amino acid transmembrane transport; is a serine transport; is a D-amino acid transport; is a carboxylic acid transmembrane transport
